# cytoplasmic side of nuclear pore

Organism: Homo sapiens
Source: Gene Ontology annotations
Aspect: cellular component
Evidence codes: IDA direct assay

The side of the nuclear pore complex (NPC) that faces the cytoplasm.

Genes annotated directly (1):
- NUP214 (nucleoporin 214): located in, IDA PMID:8108440

Identifier: GO:1990876
Synonyms: cytoplasmic side of NPC; cytoplasmic side of nuclear pore complex; cytoplasmic side of nucleopore
Parent terms: is a cellular anatomical structure; part of nuclear pore
